negative regulation of developmental process
Homo sapiens, Harmonizome dataset GO Biological Process Annotations 2015

Any process that stops, prevents or reduces the rate or extent of development, the biological process whose specific outcome is the progression of an organism over time from an initial condition (e.g. a zygote, or a young adult) to a later condition (e.g. a multicellular animal or an aged adult). (Gene Ontology, GO_0051093)

Link: http://amigo.geneontology.org/amigo/term/GO:0051093
Set type: biological process

Genes (769):
ABCA1, ABCA5, ABCG1, ABL1, ACVR1C, ACVRL1, ADAMTS12, ADAMTS7, ADCY6, ADCYAP1, ADGRB1, ADGRB2, ADGRB3, ADGRG1, ADGRV1, ADIPOQ, ADRB1, ADRB2, ADRB3, AGT, AHSG, AMOT, ANGPT2, ANGPT4, ANKRD17,
ANKRD2, ANKRD26, ANP32B, AP1AR, APBB1, APC, APCS, APOH, APP, AREG, ARHGAP4, ARHGDIA, ARHGDIB, ARHGEF1, ARHGEF15, ARHGEF2, ASCL1, ASCL2, ASMT, ASPM, ASPN, ASXL1, ATF5, ATXN2, AXIN1,
AXIN2, BBS12, BBS2, BCL2, BCL2L12, BCL6, BCL9, BCL9L, BCOR, BDNF, BHLHA15, BHLHE41, BMAL1, BMERB1, BMP2, BMP4, BMP5, BMP7, BMPR1A, BNIP3, BRAF, BRCA2, C1QC, C1QL4, CALR,
CARTPT, CAV1, CAV3, CBFA2T2, CCDC85B, CCL17, CCL2, CCL3, CCND1, CCR1, CCR2, CD74, CD86, CDC73, CDH2, CDH3, CDK5, CDK5R1, CDK5RAP2, CDK6, CDKL3, CDKN1B, CDX2, CEACAM5, CEND1,
CER1, CETP, CFLAR, CHAD, CHRD, CIB1, CIT, CITED1, CMTM5, CNMD, CNTF, CNTN2, CNTN4, COL3A1, COL4A2, COL4A3, COL5A1, COL5A2, CPB2, CREBBP, CRHR2, CRIPTO, CRP, CSN2, CST3,
CTDSP1, CTLA4, CTNNA1, CTNNB1, CTR9, CUL4A, CX3CR1, CXCL10, CXCL14, CYLD, DAB1, DAB2IP, DACT3, DCC, DDIT3, DGUOK, DICER1, DIS3L2, DIXDC1, DKK1, DLL1, DLL3, DLL4, DLX1, DLX2,
DMTN, DPPA2, DPYSL3, DRAXIN, DRD3, DTX1, DUSP10, DYNLT1, E2F1, EAF2, ECM1, EDNRB, EFEMP1, EFNA1, EIF2AK3, ENPP1, EOMES, EPAS1, EPHA1, EPHA4, EPHB2, ERBB2, EREG, ESRRB, ETV4,
EVI5L, EZH2, F2, FASLG, FBXO7, FBXW7, FGF10, FGF13, FGF2, FGF23, FGF3, FGF4, FGF8, FGFR3, FIG4, FKBP4, FLCN, FLT3, FOXA1, FOXA2, FOXC1, FOXC2, FOXD3, FOXJ1, FOXM1,
FOXO1, FOXO3, FOXO4, FOXP3, FOXP4, FRZB, FST, FSTL3, FUOM, FUZ, FXN, FZD3, FZD7, FZR1, GABPA, GAL, GAS6, GATA1, GATA2, GATA3, GDF11, GDF2, GDF3, GDI1, GFAP,
GFI1, GHRL, GJA1, GLI2, GLI3, GNRH1, GORASP1, GPER1, GPR161, GPR173, GPR37L1, GPR55, GPR68, GREM1, GRHL2, GSK3A, GSK3B, GTF2I, H1-8, HAND2, HDAC1, HDAC2, HDAC3, HDAC4, HDAC5,
HDAC7, HES1, HES5, HEY2, HHEX, HIF1A, HLA-G, HLX, HMG20A, HMGB3, HNF1B, HOOK3, HOPX, HOXA2, HOXA5, HOXA7, HOXA9, HOXB8, HPN, HRAS, HRG, IAPP, ID1, ID2, ID3,
ID4, IFNA2, IFNB1, IFNG, IFNL1, IFT122, IFT54, IGF1, IGFBP5, IHH, IL13, IL17F, IL18, IL36G, IL4, IL4R, IL6, INHA, INHBA, INPP4B, INPP5J, INSIG1, IQCB1, IRF1, IRX3,
ISL1, ISL2, ITGAV, ITGB1, ITGB1BP1, ITGB3, ITM2C, JAG1, JAK3, JDP2, KANK1, KAT6A, KATNA1, KCTD11, KIAA0319, KIT, KLF10, KLF13, KLF4, KLK3, KLK8, KRAS, KRIT1, LBX1, LDB1,
LDB2, LDLRAD4, LEF1, LEO1, LEP, LGALS1, LGMN, LIF, LIG4, LILRB1, LILRB4, LIMD1, LIMS2, LIN28A, LINGO1, LMO2, LMTK1, LMX1A, LOC102725035, LPAR1, LRP4, LRP5, LRP6, LRRC17, LTBP3,
LTF, LUC7L, LYN, MAD2L2, MAFB, MAG, MAP2K5, MAPK1, MARCHF5, MBNL3, MBP, MED1, MED10, MED12, MED14, MED15, MED17, MED21, MED24, MED27, MED28, MED30, MED7, MEIS1, MEIS2,
MELTF, MEN1, MEPE, MESP1, METTL14, METTL3, MIB1, MIF, MIXL1, MKX, MMP11, MMP24, MMRN2, MSTN, MSX1, MSX2, MT3, MTF2, MTMR2, MUL1, MYC, MYCN, MYOCD, N4BP2L2, NANOG,
NANOS2, NBR1, NDFIP1, NEUROD2, NF1, NFE2, NFIB, NFKBIA, NFKBID, NGEF, NGFR, NIPBL, NKAP, NKD1, NKX2-1, NKX2-2, NKX2-5, NKX3-1, NKX3-2, NKX6-1, NKX6-2, NKX6-3, NMRK2, NOCT, NODAL,
NOG, NOTCH1, NOTCH2, NOTCH3, NOTCH4, NPHP3, NPPB, NPPC, NPR1, NPR2, NR0B1, NR1H2, NR1H3, NR2E1, NR2F1, NR5A1, NRARP, NRAS, NRP1, NTN1, NTRK3, OFD1, OLFM1, OLIG2, OMA1,
OMG, OPTC, OSR1, OSTN, OVOL2, P2RY12, PADI4, PAF1, PAFAH1B1, PAQR3, PAX2, PAX6, PAX8, PBLD, PBX1, PCM1, PDCD10, PDE3B, PF4, PGLYRP1, PGLYRP2, PGLYRP3, PGLYRP4, PHB2, PHF14,
PHOX2B, PI16, PIK3R1, PINK1, PIWIL2, PKP2, PLA2G2A, PLAC8, PLK2, PLPP7, PLXNA3, PML, PMP22, POFUT3, POLR2A, POLR2B, POLR2C, POLR2D, POLR2E, POLR2F, POLR2G, POLR2H, POLR2I, POLR2J, POLR2K,
POLR2L, POU5F1, PPARA, PPARG, PPP2CA, PRAME, PRAMEF1, PRAMEF15, PRAMEF16, PRAMEF17, PRAMEF2, PRAMEF22, PRAMEF6, PRDM14, PRDM16, PRDM6, PRICKLE1, PRKACA, PRKACB, PRKN, PRMT1, PROX1, PRPF19, PSEN1, PTBP1,
PTCH1, PTEN, PTHLH, PTK2, PTK2B, PTPN2, PTPRG, PTPRM, PTPRO, RAF1, RAI1, RAP1GAP2, RAPGEF2, RAPGEF3, RARA, RARB, RARG, RBM15, RBP4, RBPJ, RC3H1, RCC2, REG3A, REG3G, REST,
RFX4, RGCC, RHOA, RIF1, RIOX1, RMP64, RNF10, RNF6, ROBO1, ROBO2, ROCK1, ROCK2, RORA, RPS6KA6, RTF1, RTN4, RTN4R, RUFY3, S100B, S1PR3, SALL4, SAV1, SCT, SDHAF2, SEMA3A,
SEMA3E, SEMA3F, SEMA4A, SEMA4D, SEMA4F, SEMA5A, SERPINE1, SERPINF1, SETD1A, SEZ6, SFMBT1, SFRP1, SFRP2, SFRP5, SHH, SIRT1, SIRT2, SIX1, SIX2, SIX3, SIX4, SKI, SKIC8, SKIL, SLC6A4,
SLIT1, SLIT2, SMAD2, SMAD3, SMAD4, SMAD7, SMARCA4, SMC1A, SMC3, SMO, SNAI1, SNAI2, SNAPIN, SOCS5, SOD2, SORL1, SOST, SOSTDC1, SOX11, SOX15, SOX17, SOX2, SOX3, SOX4, SOX8,
SOX9, SPARC, SPART, SPDEF, SPI1, SPINK5, SPOCK1, SPP1, SRGAP2, SRGAP2C, SRGN, SRRT, SRSF6, SS18, STAB1, STAG2, STAT1, STAT3, STAT5A, STAT5B, STATH, STC2, STK11, STK3, STK4,
STMN2, STRAP, SUFU, SULF1, SUZ12, SYNGAP1, TACSTD2, TBC1D30, TBC1D7, TBX1, TBX18, TBX2, TBX3, TBX5, TBX6, TCF7L1, TCF7L2, TCL1A, TEK, TERF2, TERT, TET1, TFAP2C, TGFB1, TGFB1I1,
TGFB2, TGFBR1, TGFBR2, TGFBR3, THBS1, THBS2, THBS4, THOC1, THOC5, THY1, TIE1, TIMP1, TLCD3B, TLR3, TLR4, TLX2, TLX3, TMEM176A, TMEM176B, TNF, TNFRSF11B, TNFRSF21, TNFSF4, TNMD, TNR,
TOB1, TOB2, TP53, TP63, TP73, TRIB2, TRIB3, TRIM11, TRPV4, TSC22D3, TSPO, TTC3, TTPA, TULP3, TUT4, TWIST1, TWIST2, TWSG1, UCMA, ULK1, ULK2, USH2A, USP19, USP2, VANGL2,
VASH1, VASN, VAT1, VAX1, VIM, VPS72, WDR77, WEE2, WNT1, WNT10B, WNT11, WNT3, WNT3A, WNT4, WNT5A, WNT7A, WNT9A, WNT9B, WT1, WWC1, WWC2, WWC3, WWTR1, XBP1, XDH,
YAP1, YBX1, YBX3, YWHAH, ZBTB16, ZBTB46, ZC3H8, ZEB1, ZFP36, ZFP36L2, ZFPM1, ZFPM2, ZHX2, ZIC3, ZKSCAN3, ZNF358, ZNF536, ZNF675, ZSCAN10
